# PRDM14 (PR/SET domain 14)

Organism: Homo sapiens
Source: TransmiR v3, ChIP-seq

Level 1: binding at a predicted promoter (33):
hsa-mir-10396a, hsa-mir-10397, hsa-mir-1302-10, hsa-mir-1302-3, hsa-mir-150, hsa-mir-153-2, hsa-mir-181c, hsa-mir-181d, hsa-mir-219a-1, hsa-mir-219a-2, hsa-mir-3169, hsa-mir-3648-2, hsa-mir-3714, hsa-mir-3921, hsa-mir-4488, hsa-mir-4513, hsa-mir-4633, hsa-mir-4708, hsa-mir-4726, hsa-mir-4734, hsa-mir-548p, hsa-mir-551a, hsa-mir-551b, hsa-mir-5707, hsa-mir-579,
hsa-mir-595, hsa-mir-607, hsa-mir-6073, hsa-mir-6716, hsa-mir-6827, hsa-mir-6828, hsa-mir-762, hsa-mir-9-1

Level 2: binding at a promoter supported by high-throughput data (3):
- hsa-mir-6859-3
- hsa-mir-3605
- hsa-mir-7106
